Organism: Candida albicans SC5314
Source: Candida Genome Database phenotype annotations

Genes whose perturbation gives this phenotype (1):
- JEN2 (Jen2p): null, homozygous diploid, classical genetics PMID:19968788

Phenotype: nutrient uptake: decreased rate (succinic acid)
Parent terms: is a nutrient uptake: decreased rate
